positive regulation of tumor necrosis factor superfamily cytokine production
Macaca mulatta, Gene Ontology annotations

Any process that activates or increases the frequency, rate or extent of tumor necrosis factor superfamily cytokine production.

Identifier: GO:1903557
Synonyms: positive regulation of TNFSF cytokine production; up regulation of TNFSF cytokine production; up regulation of tumor necrosis factor superfamily cytokine production; up-regulation of TNFSF cytokine production; up-regulation of tumor necrosis factor superfamily cytokine production; upregulation of TNFSF cytokine production
Parent terms: is a positive regulation of cytokine production; is a regulation of tumor necrosis factor superfamily cytokine production
Regulates: positively regulates tumor necrosis factor superfamily cytokine production
Child terms with annotated genes: positive regulation of TRAIL production (2); positive regulation of tumor necrosis factor production (66); positive regulation of lymphotoxin A production (1); positive regulation of tumor necrosis factor (ligand) superfamily member 11 production (1)
Aspect: biological process
Evidence codes: IEA electronic annotation

Genes annotated directly (2):
- IL17F (interleukin 17F): involved in, IEA
- IL17A (interleukin 17A): involved in, IEA

Further genes annotated to more specific terms (67):
LY96, CD14, MMP8, CYBA, ADAM10, EPHB2, F6W2A6, TNFRSF8, OAS2, IL23A, DHX9, LILRA5, FCGR2A, PLCG2, LEP, STAT3, C1QTNF4, HSPB1, SETD4, ISL1, CD2, PSEN1, FRMD8, SYK, HMGB1,
RIPK2, HAVCR2, IL12B, LPL, WNT5A, IFNGR1, CLU, TLR9, CCR2, PF4, THBS1, APP, CLEC7A, RIGI, OAS3, AGER, MAVS, IFNG, SPHK2, TGFB1, TLR4, ORM1, TLR1, OAS1, SELENOK,
TIRAP, PTPN11, FCGR1A, RIPK1, LBP, FZD5, TLR3, CCL3, PYCARD, FADD, ARHGEF2, MAMU-E, ADAM17, AZU1, IL6, PTPRC, ARFGEF2
